Abnormal Foot Pad Morphology MP:0000574
Mus musculus, Enrichr library MGI Mammalian Phenotype Level 4 2024

Set type: genes associated with a phenotype
Resource: http://www.informatics.jax.org/

Genes (11):
Ctnnb1 En1 Errfi1 Fgr Krt10 Krt9 Plcg2 Ptch1 Rhbdf2 Syk Vangl1
